Pseudomonas entomophila L48: curated Gene Ontology annotations
Source: UniProt-GOA
Evidence codes: EXP inferred from experiment; IDA direct assay; IMP mutant phenotype; ISS sequence or structural similarity

glycerol metabolic process (biological process, GO:0006071)
- glpK (Glycerol kinase): involved in, ISS

hemolysis in another organism (biological process, GO:0044179)
- mnl (Monalysin): involved in, IDA PMID:21980286

protein homooligomerization (biological process, GO:0051260)
- mnl: involved in, IDA PMID:25847242

zymogen activation (biological process, GO:0031638)
- aprA (Metalloprotease AprA): involved in, IMP PMID:21980286

glycerol kinase activity (molecular function, GO:0004370)
- glpK: enables, ISS

peptidase activity (molecular function, GO:0008233)
- aprA: enables, IMP PMID:16789834

protein homodimerization activity (molecular function, GO:0042803)
- hemF (Oxygen-dependent coproporphyrinogen-III oxidase): enables, ISS

toxin activity (molecular function, GO:0090729)
- mnl: enables, IDA PMID:21980286

transaldolase activity (molecular function, GO:0004801)
- tal (Transaldolase): enables, ISS

extracellular region (cellular component, GO:0005576)
- mnl: located in, EXP PMID:21980286
- aprA: located in, EXP PMID:16789834; located in, EXP PMID:21980286

plasma membrane (cellular component, GO:0005886)
- macB (Probable export ATP-binding/permease protein MacB): located in, ISS
- pvdT (Pyoverdine export ATP-binding/permease protein PvdT): located in, ISS

pore complex (cellular component, GO:0046930)
- mnl: part of, IDA PMID:21980286
